# SARS coronavirus excised polyprotein 1..4369 (gene: orf1ab) from Virus-Host PPI P-HIPSTer 2020

Organism: Homo sapiens
Source: Enrichr library COVID-19 Related Gene Sets 2021
Set type: gene sets from coronavirus studies: infection signatures, host interactors and screen hits
Resource: https://maayanlab.cloud/covid19/

Genes (189):
ING4, USP48, SUMO1, PTK2, FRMPD3, FRMD8, RAD23B, PPP2R1A, STAT3, SUMO2, NPLOC4, ERBB2, NEDD8, EPB41L5, RCC1, ATXN3, UBQLN3, MAP3K1, SFN, ELAVL1, PTPN3, NFATC2IP, RB1, JAK2, YWHAZ,
MSN, UBA1, ESR1, BRCA1, YWHAE, YWHAG, ING5, XIAP, UBQLN2, RPL13, BIRC2, UBFD1, SUMO3, UBQLN1, ISG15, ANKUB1, USP7, RNF2, PIK3R2, UHRF1, GRIN1, UBXN2A, UBQLN4, FRMD3, EGFR,
PRKCZ, USP11, FRMD1, B2M, PTPN4, RCOR1, PXN, UBE2K, FYN, UIMC1, SNX31, SPTBN5, PLEC, LYN, HSPA5, BRAF, UBE2D1, MACF1, NUB1, EZR, TPM4, FAU, UBQLNL, PFAS, TMUB1,
EPB41L2, UBC, EP300, GRB2, CD8A, ZFAND4, KIR3DS1, NF2, ARHGEF4, SF3A1, CTNNB1, GABARAPL2, HSP90AA1, UBL4B, EPB41L3, PTPN14, TMUB2, SMARCA4, BCAR1, STAT1, SAP18, RBL1, RBL2, YWHAH, UBD,
PABPC1, VCAM1, UBTD2, TPM3, CALM1, OASL, DDI2, FRMD7, TLN2, ITGA4, SDE2, CUL1, UBXN1, APP, FRMPD4, ABL1, APC, DDI1, HSPA4, FAF1, SPTBN2, USP2, SRC, FERMT3, SNX1,
TUBA1A, RBCK1, EPB41, RAD23A, CRK, DYNC1H1, UBL5, LILRB1, NCK1, CAPN2, CSNK2A1, EPS15, UBXN6, GMIP, PSMD4, EPB41L1, ING3, PKM, HERPUD1, YWHAB, SPTBN1, FERMT2, UBE2D2, UBB, ARRB2,
FRMD6, HGS, ANXA11, SPTA1, RPS27A, XPO6, SPTB, FN1, PLS3, SHARPIN, BAG6, ASPSCR1, UBA52, HSPA8, FRMD4B, JAK1, SPTAN1, HERPUD2, SQSTM1, YWHAQ, BIRC3, PTPN21, ASAP2, IQUB, BAIAP2L1,
TRIM28, UBE2D3, MYH9, UHRF2, UBTD1, HSP90AB1, USP21, USP15, WRN, NEDD9, NBR1, BAG3, ABI1, ATM
